Organism: Mus musculus
Source: Mouse Genome Informatics, Mammalian Phenotype annotations of single-gene genotypes

Genes whose perturbation gives this phenotype (3):
- Fgf10 (fibroblast growth factor 10): Fgf10<tm1Ska>/Fgf10<tm1Ska> PMID:16687131
- Fgfr2 (fibroblast growth factor receptor 2): Fgfr2<tm3Dsn>/Fgfr2<tm3Dsn> PMID:16687131
- Ift88 (intraflagellar transport 88): Ift88<cbbs>/Ift88<cbbs> PMID:19036983

Phenotype: absent pulmonary artery
absence of the artery that arises from the right ventricle and conveys unaerated blood to the lungs
Identifier: MP:0010521
Parent terms: is a abnormal pulmonary artery morphology
